HIF1A
Homo sapiens, Harmonizome dataset Pathway Commons Protein-Protein Interactions

hypoxia inducible factor 1, alpha subunit (basic helix-loop-helix transcription factor). This gene encodes the alpha subunit of transcription factor hypoxia-inducible factor-1 (HIF-1), which is a heterodimer composed of an alpha and a beta subunit. HIF-1 functions as a master regulator of cellular and systemic homeostatic response to hypoxia by activating transcription of many genes, including those involved in energy metabolism, angiogenesis, apoptosis, and other genes whose protein products increase oxygen delivery or facilitate metabolic adaptation to hypoxia. HIF-1 thus plays an essential role in embryonic vascularization, tumor angiogenesis and pathophysiology of ischemic disease. Alternatively spliced transcript variants encoding different isoforms have been identified for this gene. [provided by RefSeq, Jul 2011] (NCBI Entrez Gene Database, 3091)

Link: http://www.ncbi.nlm.nih.gov/gene/3091
Set type: interacting protein
Association: protein-protein associations from low-throughput or high-throughput protein-protein interaction data
Measurement: association by data aggregation

Genes (164):
ACTB, AKT1, APEX1, APOD, AR, ARG1, ARNT, ARNT2, ARRB1, ATM, BANP, BCL2, BCR, BHLHE41, BMAL1, BRCA1, BUD13, CAPN1, CBX4, CDC34, CDK1, CDK8, CDKN2A, CITED2, CLTCL1,
COMMD1, COPS5, CREBBP, CSNK1D, CSNK2A1, CTNNB1, CUL1, CUL2, DAP3, DCUN1D1, DDX5, DNAJB1, DSG1, EGLN1, EGLN2, EGLN3, ELOB, ELOC, EP300, EPAS1, EPO, ESR1, ESRRA, F12, FAF1,
FAF2, FBXW7, FOXO3, GATA2, HDAC1, HDAC2, HDAC3, HDAC4, HDAC5, HDAC6, HDAC7, HEXIM1, HIF1AN, HIF3A, HNF4A, HPCAL1, HSP90AA1, HSP90AB1, HSPA4, HSPA8, JUN, KAT2B, KDM3A, LAMP2, MAFG,
MAFK, MAML1, MAPK1, MAPK3, MAX, MCM3, MCM7, MDM2, MED12, MED13, MED13L, MED14, MED15, MED23, MTA1, MTOR, MUC1, MYC, MYLK2, NAA10, NAA11, NCOA1, NCOA2, NDN, NEDD8,
NOTCH1, NPLOC4, NPM1, NR4A1, NSFL1C, OS9, PARP1, PCGF2, PER1, PGK1, PIAS4, PKM, PLK3, PSMA4, PSMA7, PSMC3, PTGES3, RACK1, RAD23B, RB1, RBX1, RELA, RPTOR, RUNX2, RUVBL2,
RWDD3, SART3, SAT1, SAT2, SENP3, SEPTIN9, SERPINH1, SHC1, SIN3A, SMAD3, SMARCA2, SMARCA4, SP1, SQSTM1, SRC, SSX4B, STAT3, STUB1, SUMO1, SUMO2, SUMO3, TP53, TRAF6, TRIM28, TSGA10,
UBC, UBE2D1, UBXN1, UBXN7, UFD1, USP19, USP20, USP8, VCP, VEGFA, VHL, VHLL, XBP1, ZNF197
